microRNA set: NONMMUG037051
Species: Mus musculus
Database: miEAA, NPInter mature

microRNAs (5):
mmu-miR-140-5p mmu-miR-186-5p mmu-miR-340-5p mmu-miR-615-3p mmu-miR-876-5p
